Gene set: Coxsackievirus A11 3c
Species: Homo sapiens
Database: Enrichr library Virus-Host PPI P-HIPSTer 2020
Set type: human proteins that interact, or are predicted to interact, with a virus or viral protein
Resource: http://phipster.org/

Genes (11):
ATM, BRCA1, CD8A, CUL4B, EP300, GRB2, PVR, SRC, STAT1, STAT3, XPO1
